Organism: Drosophila melanogaster
Source: Alliance of Genome Resources curated wild-type expression

Genes expressed here (3):
- Fas2 (Fasciclin 2): (adult stage, immunohistochemistry) PMID:14689489
- Sh (Shaker): (day 3 of adulthood, in situ reporter) PMID:14689489
- Syt1 (Synaptotagmin 1): (adult stage, immunohistochemistry) PMID:14689489

Structure: muscle cell of ventral cervical muscle 27
Any muscle cell (FBbt:00005074) that is part of some ventral cervical muscle 27 (FBbt:00058827).
Identifier: FBbt:00003304
Parent terms: is a ventral cervical muscle cell; part of ventral cervical muscle 27
